# POU5F1 (POU class 5 homeobox 1)

Organism: Homo sapiens
Source: ChEA3 tissue library, upper GI
Content: genes co-expressed with the factor in samples of this tissue

Co-expressed genes (300):
RP11-252O18.3, RPS17P14, OTP, ANKRD34C, CRISP1, AC000081.2, HNRNPCL1, FDPSP3, LRTM2, NLRP14, RP11-407N8.4, RP11-35D5.4, ANKRD30BP1, NXF3, RP11-298A10.1, RP11-83M16.4, NIFKP7, RP3-466I7.1, SLC5A4P1, RP11-709P2.1, RP11-397E7.1, IL18R1, SHISAL2B, ZPBP, CR848007.5,
CR769776.3, SLC8A2, TRMT112P6, KCNH3, PELO, CICP11, AC002543.2, PRDM13, C11orf21, HADHAP1, KRT90P, RP11-1084J3.1, KRTAP5-7, NRBF2P3, NF1P9, RP11-195F19.5, SPDYE22P, CYP27C1, RP11-355K23B.1, SPMIP3, FAM181A, MYBL1, RP11-32P22.1, EEF1DP4, PAICSP4,
MAP3K15, LCA5L, ACSM4, CTB-33G10.1, RP11-453D16.2, FDX1, SCN2B, RPL36P2, SERPINI1, DMRT2, RHAG, CR1L, AL596220.1, PPIAP31, CASP16P, TPRN, GAPDHP76, NTAN1P3, RP11-266L9.1, CR2, MTATP6P2, ENPEP, PIPOX, HMBS, TMPRSS9,
FBXO11, RPS4XP18, GNGT2, COQ10B, RUNDC3A, BMPR1AP1, MIEN1, C2orf15, BPIFC, RP11-562I5.1, PCGF5, CEBPZOS, NPIPB8, HBBP1, RP11-128B16.5, ATG4A, NEIL2, PGGT1BP1, CTD-2015B23.2, RP11-26H16.4, ANKRD26P4, AMY1A, CPNE9, PHC1P1, RORB,
PROS2P, DCLRE1A, OR7E59P, RP4-781L3.1, SELENBP1, TGM7, PHOSPHO1, GCM1, NLRP6, ASB11, AC007325.3, AC023491.1, RPL23AP17, EEF1A1P3, PPP1R14D, TAS1R1, TUBB1, HNRNPKP2, TSPAN32, ALOX12P2, RP11-74M13.4, LPIN2, ENOX2, KLF1, PKHD1L1,
PTPN18, LYL1, RPTN, ALAS2, EPB42, ACTG1P21, NARF, TLDC2, COL24A1, HMSD, RP4-725G10.3, GYPA, TMCC2, RAB2B, GLRX5, MLANA, FCRLB, TMSB4Y, ATP13A5, TMEM213, HERC2P10, ANKRD55, YPEL4, HMGB1P4, HPS1,
LY75-CD302, ZNF555, HBQ1, MAP4K3, MPP2, SLC25A39, HOXC4, CPEB4, ARL4A, ADAMTS18, KCNG3, ZFAND4, UGT2B15, TENT5C, ARG1, RP11-488C13.1, ZC3H11B, MVB12A, MALRD1, RPUSD2, RP11-428L21.2, PLIN5, RP11-480I12.2, FAM217A, ZXDA,
TMEM14B, TRIM60P18, RP4-775C13.1, DCUN1D1, ACTR3B, RP11-252A24.2, RP11-757C15.4, IQCF3, XYLB, PIWIL4, SECISBP2, PCDH20, FECH, LIAS, ZNF542P, ZNF394, WHAMMP3, RP11-648O15.1, IPO7P1, AC009065.1, KLF17, SAXO4, DHX30, POMC, AC013429.5,
GPAT3, ZNF3, TBX5, FABP7, ANKRD26P1, ACTBP11, TMEM229B, PDCD6IPP1, AHSP, UBA2, PNPLA8, MED16, RP5-877J2.1, C9orf78, KLHL2P1, PLEK2, RP11-540D14.8, OR7E37P, LINC03042, DEPDC5, ATF2, PLA2G2C, KCNJ10, USP9YP4, DPY19L1P2,
GAPDHP63, ZNF439, NKAIN3, CYP4X1, FRMD8P1, LIPE, CCDC50, BNIP3P28, SLC18A1, MROH7-TTC4, PITX2, BRD4, RP11-341D18.2, RPL21P122, PGGT1B, AD000091.3, TMEM170B, TRIM58, SLC30A9, NOL8, GNLY, SLC25A37, COQ8B, OR4D5, RAB9A,
NT5DC4, RBM14-RBM4, GGNBP1, KCNE3, HMGB1P11, ACAD9, KIF15, LONRF3, CTD-2554C21.1, SNRPCP4, ATAD2B, MSX2, KRT8P51, ZNF559-ZNF177, ZNF813, LEKR1, TMX3, METTL15, MROH8, AMY1B, C11orf71, TCP11L2, CLMN, WHAMMP2, NICN1,
GRM7, ZNF536, IL24, UBASH3B, TPM4P1, KEL, PML, STARD8, ACOX3, ZNF8, KLHL6, AGTR1, CCNB3P1, CUTC, TCL1A, PRX, NRIP3, RPL21P8, GYPB, RPL5P10, MFSD12, PIGCP1, ZNF630, PREX2, CHST11
